Organism: Homo sapiens
Source: Enrichr library PFOCR Pathways 2023
Set type: genes read from a pathway figure of a published paper
Resource: https://pfocr.wikipathways.org/

Genes (10):
- CEBPA (CCAAT enhancer binding protein alpha)
- HAMP (hepcidin antimicrobial peptide)
- EPO (erythropoietin)
- SMAD4 (SMAD family member 4)
- GDF15 (growth differentiation factor 15)
- STAT3 (signal transducer and activator of transcription 3)
- B2M (beta-2-microglobulin)
- IL6R (interleukin 6 receptor)
- TFR2 (transferrin receptor 2)
- HFE (homeostatic iron regulator)

Gene list: PMC3722362 F3
Study: PMC3722362
